Gene set: GOBP_CARDIAC_LEFT_VENTRICLE_MORPHOGENESIS
Species: Homo sapiens
Database: MSigDB 2026.2.Hs, GO biological process
Description: cardiac left ventricle morphogenesis
Exact source: GO:0003214

Members (15):
- CPE (carboxypeptidase E)
- EDNRA (endothelin receptor type A)
- FOXF1 (forkhead box F1)
- GSK3A (glycogen synthase kinase 3 alpha)
- HAND1 (heart and neural crest derivatives expressed 1)
- HEY2 (hes related family bHLH transcription factor with YRPW motif 2)
- NOTCH1 (notch receptor 1)
- NPY2R (neuropeptide Y receptor Y2)
- NPY5R (neuropeptide Y receptor Y5)
- RBPJ (recombination signal binding protein for immunoglobulin kappa J region)
- RYR2 (ryanodine receptor 2)
- SFRP2 (secreted frizzled related protein 2)
- SMAD4 (SMAD family member 4)
- TBX5 (T-box transcription factor 5)
- TGFBR2 (transforming growth factor beta receptor 2)
